Compound: PD217598
Species: Homo sapiens
Database: Probes & Drugs

Targets (4):
- CA1 (carbonic anhydrase 1): biochemical pActivity 4.84
- CA2 (carbonic anhydrase 2): biochemical pActivity 6.24
- CA4 (carbonic anhydrase 4): biochemical pActivity 5.84
- CA6 (carbonic anhydrase 6): biochemical pActivity 5.42
